Organism: Mus musculus
Source: Gene Ontology annotations
Aspect: biological process
Evidence codes: IEA electronic annotation; IMP mutant phenotype; ISO sequence orthology

Genes annotated directly (7):
- Oscar (osteoclast associated receptor): involved in, IEA
- Ubash3b (ubiquitin associated and SH3 domain containing, B): acts upstream of or within, IMP (occurs in platelet) PMID:27609517
- Gp6 (glycoprotein 6 platelet): acts upstream of or within, IMP (occurs in platelet) PMID:27609517
- Itga2 (integrin alpha 2): involved in, IEA; ISO
- Enpp1 (ectonucleotide pyrophosphatase/phosphodiesterase 1): involved in, IMP (part of bone development) PMID:32980560
- Jak2 (Janus kinase 2): involved in, IEA; ISO
- Itga11 (integrin alpha 11): involved in, ISO

Further genes annotated to more specific terms (10):
- Col1a1 (collagen, type I, alpha 1)
- Col4a1 (collagen, type IV, alpha 1)
- Col4a2 (collagen, type IV, alpha 2)
- Col4a3 (collagen, type IV, alpha 3)
- Col4a5 (collagen, type IV, alpha 5)
- Col4a6 (collagen, type IV, alpha 6)
- Ddr1 (discoidin domain receptor family, member 1)
- Ddr2 (discoidin domain receptor family, member 2)
- Syk (spleen tyrosine kinase)
- Tspan9 (tetraspanin 9)

GO term: collagen-activated signaling pathway
The series of molecular signals initiated by collagen binding to a cell surface receptor, and ending with the regulation of a downstream cellular process, e.g. transcription.
Identifier: GO:0038065
Synonyms: collagen-activated signalling pathway
Parent terms: is a cell surface receptor signaling pathway
Child terms with annotated genes: collagen-activated tyrosine kinase receptor signaling pathway (12)
